Organism: Mus musculus
Source: miEAA, miRTarBase mature

microRNAs (13):
mmu-miR-155-5p mmu-miR-466e-5p mmu-miR-466i-5p mmu-miR-466d-5p mmu-miR-511-3p mmu-miR-1198-5p mmu-miR-466a-5p mmu-miR-466k mmu-miR-1187 mmu-miR-223-3p mmu-miR-466l-5p mmu-miR-15a-5p mmu-miR-466p-5p

microRNA set: Znrf3
